Regulator: Hand1 (heart and neural crest derivatives expressed 1)
Species: Mus musculus
Database: RegNetwork

Targets (393):
Otol1, Nrxn3, Scarf2, Rbms3, Mir1983, Slc6a14, Eri3, Mir705, Pcdh8, Mir703, mmu-miR-675-5p, Acadvl, Krtap15-1, H19, Tjp2, Ephb6, Snord33, Enpp5, Mir6409, Grm1, Cic, Cadm3, mmu-miR-291a-5p, Camk2n1, mmu-miR-653-5p,
mmu-miR-3079-3p, mmu-miR-511-5p, mmu-miR-126-5p, Ppm1n, Kat5, mmu-miR-383-3p, Oxct1, mmu-miR-551b-3p, Svep1, Emid1, mmu-miR-3107-5p, Ascl1, mmu-miR-3107-3p, Mir1191, Aqp3, Gm16325, Defb25, mmu-miR-181d-5p, Hspa12b, Mir383, Tcf3, Numb, Mir5121, Dgat2, Ddx56,
Hoxc5, mmu-miR-489-5p, Amhr2, Leap2, Ankrd2, Laptm4b, mmu-miR-294-3p, Gmip, Eomes, Mir5136, Rnf133, mmu-miR-294-5p, Prr13, Npepl1, Arhgap1, H2ac6, Hypk, mmu-miR-1929-5p, Wnt2, mmu-miR-551b-5p, Cryab, Slc39a2, Mir5124a, mmu-miR-345-5p, mmu-miR-485-5p,
Ggn, mmu-miR-338-3p, Gng3, BC048943, mmu-miR-133b-5p, Msrb1, mmu-miR-290-5p, Klk1b7-ps, Plcl2, Mir6357, mmu-miR-1843a-3p, Snora68, Psmb10, Mir1960, mmu-miR-3079-5p, mmu-miR-133b-3p, Mir3970, mmu-miR-5134-3p, Hr, mmu-miR-134-3p, Slc46a2, Hoxa11os, Hoxc6, mmu-miR-455-5p, Il17b,
Hand1, mmu-miR-466b-3p, mmu-miR-1934-3p, Stk32a, mmu-miR-218-5p, Larp4b, Mir1969, Hes6, Mir6407, mmu-miR-1957a, P3h3, Kalrn, Tgif1, H2ac12, Tnpo3, 2610316D01Rik, Ankrd34c, Phyhip, mmu-let-7g-3p, Mrpl53, Lyzl6, mmu-miR-295-3p, mmu-miR-466b-5p, mmu-miR-218-2-3p, mmu-miR-344-3p,
Mir453, H4c12, Ezh1, mmu-miR-1934-5p, Arid1b, mmu-miR-5134-5p, H4c17, Gm10248, H2ac23, Mir1954, Tead1, Bad, Mef2c, mmu-miR-3076-5p, mmu-miR-485-3p, Map3k11, Rpl37a, Ankzf1, mmu-miR-466c-5p, Rusc1, Thbd, mmu-miR-511-3p, Wdr5b, 4930474M22Rik, Mir6345,
Gm5105, Alox12, mmu-miR-680, mmu-miR-139-5p, mmu-miR-1a-2-5p, Apc, mmu-miR-1929-3p, mmu-miR-291b-3p, Nlgn2, Snord35b, mmu-let-7g-5p, 9030612E09Rik, H2ac15, Dyrk2, Myh6, Mir5046, Pld5, Nanos3, Spdef, Snord35a, Capns2, Vstm2b, Gm12130, mmu-miR-490-3p, mmu-miR-675-3p,
Znhit2, Fscn3, Edn1, mmu-miR-292-5p, Arl6ip6, Mir1906-1, Mecom, Il11ra1, mmu-miR-669a-5p, Lcp2, Zmat2, Chrna7, mmu-miR-1965, Chrna10, Tmem238, mmu-miR-293-3p, Muc20, mmu-miR-382-3p, mmu-miR-653-3p, Mir5133, Ptgir, Cdk2ap1, mmu-miR-668-3p, Zfp110, Mir6237,
Pmel, Mir2136, Mir5128, Hs3st3b1, Mir3473b, mmu-miR-148a-5p, Gpc4, mmu-miR-344h-3p, mmu-miR-295-5p, Hoxd8, Foxf2, Mir451b, Gps2, Lrrc37, Hspb2, Sema6d, A330102I10Rik, Shisa2, Pitx2, Ltb4r1, Sox10, mmu-miR-342-3p, Sin3a, Klhl28, Bcl6b,
Rnaseh2c, Aldob, Zc3h3, Elmo1, BC031361, Qrich1, Zfp408, Mir717, mmu-miR-293-5p, mmu-miR-466c-3p, mmu-miR-139-3p, Tmprss13, Chrm5, Mroh8, mmu-miR-345-3p, Mir762, H4c18, Gdpd4, Tmem150b, Mrpl28, Nol4l, mmu-miR-133a-5p, Stat5b, Glp2r, Angptl6,
Zranb2, mmu-miR-1843a-5p, 1700025G04Rik, mmu-miR-489-3p, Mir181d, Kcna6, Krtap7-1, Tnpo1, Mt4, Sell, Tafa2, Mir6369, Leng1, Hey2, Proser1, Ppara, Hmcn1, Lrrc66, Dennd2d, Cmpk1, Insyn2a, 2900092D14Rik, Rcor2, Morc1, Gpr142,
Gpr137, Musk, mmu-miR-181c-5p, Mpv17l2, mmu-miR-181c-3p, Ift80, Rps11, Ammecr1l, Mir218-2, mmu-miR-342-5p, Fam186b, Gsg1l, mmu-miR-291a-3p, Ogt, Hoxc10, Zfp777, LOC622552, Kif13a, Pde4dip, Top6bl, Slc5a5, Cpa2, mmu-miR-290-3p, Egln2, Tcf12,
Entr1, Rnf148, mmu-miR-133a-3p, mmu-miR-134-5p, Mir1942, Trpv6, Nkx2-5, Peg3os, Ppt1, Tnmd, mmu-miR-150-5p, Myh4, Fhl2, mmu-miR-668-5p, mmu-miR-669a-3p, mmu-miR-181d-3p, Kcnk18, Mir6366, Mir181c, Mir675, Fau, Pitpnm3, mmu-miR-292-3p, 4833411C07Rik, Rpl3l,
Utp15, Lipt2, Mir5125, mmu-miR-148a-3p, Pianp, Ltb4r2, Tmem26, Tfdp2, Ncoa4, Fto, B4galt7, mmu-miR-467a-5p, Nhlrc2, 1700094J05Rik, mmu-miR-5097, mmu-miR-383-5p, Mir378b, mmu-miR-291b-5p, Mir1903, Gan, Heyl, mmu-miR-126-3p, mmu-miR-455-3p, BC027072, Arl8a,
mmu-miR-150-3p, C7, Sox15, mmu-miR-1a-3p, Sergef, Ralgapa2, Tmpo, Cdhr3, mmu-miR-490-5p, Clic1, mmu-miR-344h-5p, Mtmr4, Mir6238, Mir6419, Cyhr1, Dsc3, Grcc10, Mir1892, Golga1, mmu-miR-467a-3p, Dmbx1, Trappc6a, Pde7a, Abcb6, mmu-miR-344-5p,
mmu-miR-1957b, Hand2, mmu-miR-3076-3p, Shank2, Pabpc2, Timp1, mmu-miR-382-5p, Snord34, E130310I04Rik, Lrrc8d, Megf11, Hist1h2ap, Mir466k, Prpf19, Npas3, Chst14, Cnnm2, mmu-miR-338-5p
